GO term: positive regulation of protein processing in phagocytic vesicle
Species: Sus scrofa
Database: Gene Ontology annotations
Description: Any process that activates or increases the frequency, rate or extent of protein processing in phagocytic vesicle.
Identifier: GO:1903923
Synonyms: positive regulation of protein maturation by peptide bond cleavage in phagocytic vesicle; positive regulation of protein maturation by peptide bond cleavage in phagosome; positive regulation of protein maturation by peptide bond hydrolysis in phagocytic vesicle; positive regulation of protein maturation by peptide bond hydrolysis in phagosome; positive regulation of protein processing in phagosome; up regulation of protein maturation by peptide bond cleavage in phagocytic vesicle
Parent terms: is a positive regulation of protein processing; is a regulation of protein processing in phagocytic vesicle
Regulates: positively regulates protein processing in phagocytic vesicle
Aspect: biological process
Evidence codes: IEA electronic annotation

Genes annotated directly (1):
- MYH9 (myosin heavy chain 9): involved in, IEA
